pseudo-TORCH syndrome 1
Rattus norvegicus, Alliance of Genome Resources disease annotations

A syndrome that is characterized by congenital microcephaly, intracranial calcifications, severe developmental delay, simplified gyration and polymicrogyria that has material basis in homozygous or compound heterozygous mutation in the OCLN gene on chromosome 5q13.2.

Identifier: DOID:0050656
Synonyms: band-like calcification with simplified gyration and polymicrogyria; Baraitser-Brett-Piesowicz syndrome; Baraitser-Reardon syndrome; bilateral band-like calcification with polymicrogyria; BLC-PMG; BLCPMG
Parent terms: is a autosomal recessive disease; is a microcephaly; is a Pseudo-TORCH Syndrome
Evidence codes: IEA electronic annotation

Associated genes (1):
- Ocln (occludin): implicated via orthology, IEA based on OCLN (Hsa)
